Cell type: Early cardiovascular progenitor cell, Embryonic heart
Species: Mus musculus
Database: CellMarker 2.0
Papers: Dgcr8 deletion in the primitive heart uncovered novel microRNA regulating the balance of cardiac-vascular gene program. Protein & cell 2019 (PMID 30128894)
Tissue: Embryonic heart
Condition: normal

Marker genes (1):
- Mesp1 (mesoderm posterior 1): experiment (PMID 30128894)
